canonical inflammasome complex
Xenopus laevis, Gene Ontology annotations

A cytosolic protein complex that is capable of activating caspase-1.

Identifier: GO:0061702
Parent terms: is a protein-containing complex; part of cytosol
Aspect: cellular component
Evidence codes: IEA electronic annotation

Genes annotated directly (3):
- ddx3x.S (DEAD-box helicase 3 X-linked S homeolog): part of, IEA
- pycard.L (PYD and CARD domain containing L homeolog): part of, IEA
- dhx33.L (DEAH-box helicase 33 L homeolog): part of, IEA
